# regulation of feeding behavior

Organism: Macaca mulatta
Source: Gene Ontology annotations
Aspect: biological process
Evidence codes: IBA biological aspect of ancestor; IEA electronic annotation; ISS sequence or structural similarity

Any process that modulates the rate, frequency or extent of the behavior associated with the intake of food.

Genes annotated directly (4):
- MCHR1 (melanin concentrating hormone receptor 1): involved in, IEA; ISS
- QRFP (pyroglutamylated RFamide peptide): involved in, IBA; IEA
- MC4R (melanocortin 4 receptor): involved in, IBA
- LEPR (leptin receptor): involved in, IEA; ISS

Genes annotated directly: involved in, IEA (6):
- AGRP (agouti related neuropeptide)
- FAM237A (family with sequence similarity 237 member A)
- GPR171 (G protein-coupled receptor 171)
- MC3R (melanocortin 3 receptor)
- NMU (neuromedin U)
- PMCH (pro-melanin concentrating hormone)

Further genes annotated to more specific terms (7):
CFAP20 GNAI1 INS INSL5 NPY2R NR4A3 OPN3

Identifier: GO:0060259
Synonyms: regulation of feeding behaviour
Parent terms: is a regulation of behavior
Regulates: regulates feeding behavior
Child terms with annotated genes: regulation of eating behavior (3); negative regulation of feeding behavior (2); positive regulation of feeding behavior (5)
